Organism: Homo sapiens
Source: miEAA, GO Annotations mature

microRNAs (1):
hsa-miR-221-3p

microRNA set: positive regulation of receptor signaling pathway via JAK-STAT (GO:0046427)
